EPHB2 (EPH receptor B2)
Homo sapiens, KEA3, PhosphoSitePlus 2021 library

Content: substrates from PhosphoSitePlus

Substrates (3):
L1CAM RRAS TAGAP
